Gene set: DNA binding (GO:0003677)
Species: Drosophila melanogaster
Database: FlyEnrichr library GO Molecular Function 2018
Set type: genes annotated to a Gene Ontology molecular function

Genes (139):
abd-A, ac, Acf, al, ash2, Atf-2, Atf3, Axud1, bap, Bgb, bi, bin, br, bs, cbt, Cdc45, Cf2, cg, CG10543, CG10654, CG10669, CG10959, CG11906, CG12605, CG17328,
CG1792, CG18262, CG2120, CG2202, CG30431, CG31008, CG32767, CG32772, CG3847, CG43347, CG4424, CG4730, CG4820, CG5815, CG6813, chn, ci, cic, Clk, Cp190, ct, CTCF, D, D19A, D19B,
da, Dfd, Dif, disco, dl, Dp, Dp1, Dr, E(spl)m7-HLH, E(spl)m8-HLH, E(spl)mgamma-HLH, en, EndoGI, Ercc1, ey, fs(1)K10, ftz-f1, gkt, gl, glu, grh, grn, gsb-n, gt, hb,
His2B:CG17949, His4:CG33901, HmgD, Hmx, Hr38, Hrb87F, Hrb98DE, hry, Hsf, hth, Ino80, kipf, Klf15, luna, M1BP, Mef2, Mi-2, mip120, mip130, Mondo, Msh6, mtSSB, Myb, Myc, pad,
pan, Pbp95, Pcl, Pep, Rad17, ranshi, Rel, retn, Rfx, RpS3, RYBP, salm, salr, Scr, scro, scrt, SF2, sim, SMC5, Snm1, Sox14, Ssb-c31a, Su(z)12, Suv3, TBPH,
tgo, tim, timeout, tin, tll, Topors, unk, wor, Xpc, Xpd, z, zf30C, zfh1, zfh2
